alkylated DNA binding
Pseudomonas aeruginosa PAO1, Gene Ontology annotations

Binding to an alkylated residue in DNA.

Identifier: GO:0032131
Parent terms: is a damaged DNA binding
Aspect: molecular function
Evidence codes: IBA biological aspect of ancestor

Genes annotated directly (1):
- alkA (DNA-3-methyladenine glycosidase II): enables, IBA
